Gene set: Hereditary lymphedema type II
Species: Homo sapiens
Database: Enrichr library Rare Diseases AutoRIF ARCHS4 Predictions
Set type: genes associated with a disease
Resource: https://amp.pharm.mssm.edu/geneshot/

Genes (200):
ABI3BP, ACTN1, ACVRL1, ADAM9, ADGRA2, ADM, ALCAM, APLP2, ARHGAP31, ARHGEF10L, ARHGEF11, ARHGEF17, ATRN, BCAR1, BCL3, BMP1, C1QA, C1QC, C1R, C1S, CAVIN1, CCN2, CD151, CD81, CDC42BPB,
CDC42EP1, CDH5, CEBPB, CHMP4B, CHPF2, CKAP4, CLCF1, CLIC4, COL16A1, COL18A1, COL4A2, CRIM1, CTSB, CTSZ, DAB2IP, DDR2, DOCK4, DRAM1, ECE1, EFEMP2, EHD1, EHD2, EHD4, EMILIN1, ENG,
EPAS1, EVC, EXT1, FAM20C, FCGRT, FKBP10, FKBP9, FN1, FNDC3B, FOSL2, FSTL1, GAA, GAS6, GASK1B, GNAI2, GNS, GPR84, GRAMD1A, GRINA, GRN, GSN, H6PD, HDLBP, HEG1, HELZ2,
HSPG2, HTRA1, IER3, IGFBP4, IGFBP6, IGFBP7, IL13RA1, IL6ST, INF2, ITGB1, ITGB5, JCAD, KCTD12, LAMA4, LAMB1, LAMB2, LAMC1, LAMP1, LATS2, LGALS1, LMNA, LRP1, LRP10, LRRC32, LTBP2,
MAPKAPK2, METRNL, MGAT1, MMP14, MMP19, MMP2, MRC2, MSC, MVP, MXRA8, MYH9, MYO1C, MYOF, NAGLU, NDST1, NECTIN2, NFE2L1, NIBAN2, NID1, NINJ1, NPC2, NRP1, NTN4, NUCB1, PALM2AKAP2,
PARVA, PDCD1LG2, PDGFB, PDGFRB, PFKFB3, PHLDB1, PIP5K1C, PLAUR, PLEKHM2, PLOD1, PLXNB2, PLXND1, PPARD, PTPRB, PTPRM, PTX3, PVR, PXDC1, PXDN, RAB11FIP5, RCN3, RGL1, RHOB, RNF19B, ROBO4,
RPS6KA2, RRAS, RRBP1, SASH1, SBNO2, SCARF2, SDF4, SEC61A1, SELENON, SERPING1, SH3BP4, SH3PXD2A, SH3PXD2B, SIGLEC1, SIRPA, SLC12A4, SLC39A13, SMPD1, SMTN, SNX33, SNX9, SOCS3, SORBS3, SPHK1, SPSB1,
SRC, SYDE1, TAOK2, TBC1D2B, TFE3, TGFBR2, TIMP2, TJP2, TMBIM1, TMEM127, TMEM63B, TNIP1, TNS2, TNS3, TOM1, TPM4, TRAM2, TRIP10, TSPAN4, TTYH3, VASN, VIM, ZC3H12A, ZC3H7B, ZSWIM8
